Organism: Homo sapiens
Source: Enrichr library Enrichr Users Contributed Lists 2020
Set type: gene lists contributed by users
Resource: https://maayanlab.cloud/Enrichr

Genes (96):
- AAK1 (AP2 associated kinase 1)
- ADAR (adenosine deaminase RNA specific)
- AGAP2 (ArfGAP with GTPase domain, ankyrin repeat and PH domain 2)
- ANKS1B (ankyrin repeat and sterile alpha motif domain containing 1B)
- ANP32B (acidic nuclear phosphoprotein 32 family member B)
- ARHGEF4 (Rho guanine nucleotide exchange factor 4)
- ARID1A (AT-rich interaction domain 1A)
- ARID1B (AT-rich interaction domain 1B)
- ATN1 (atrophin 1)
- ATP1A3 (ATPase Na+/K+ transporting subunit alpha 3)
- BCAR1 (BCAR1 scaffold protein, Cas family member)
- BCL9L (BCL9 like)
- BRD4 (bromodomain containing 4)
- BSN (bassoon presynaptic cytomatrix protein)
- CACNA1A (calcium voltage-gated channel subunit alpha1 A)
- CALR (calreticulin)
- CAMTA2 (calmodulin binding transcription activator 2)
- CCDC6 (coiled-coil domain containing 6)
- CDK5R2 (cyclin dependent kinase 5 regulatory subunit 2)
- CDR1 (cerebellar degeneration related 1)
- CELF4 (CUGBP Elav-like family member 4)
- CLIP3 (CAP-Gly domain containing linker protein 3)
- CPLX2 (complexin 2)
- CYB5R3 (cytochrome b5 reductase 3)
- CYP46A1 (cytochrome P450 family 46 subfamily A member 1)
- DENND1A (DENN domain containing 1A)
- ELAVL3 (ELAV like RNA binding protein 3)
- ENAH (ENAH actin regulator)
- FAM163B (family with sequence similarity 163 member B)
- FOXO6 (forkhead box O6)
- GSG1L (GSG1 like)
- HAP1 (huntingtin associated protein 1)
- INPP5J (inositol polyphosphate-5-phosphatase J)
- KMT2E (lysine methyltransferase 2E (inactive))
- LYNX1 (Ly6/neurotoxin 1)
- LYNX1-SLURP2 (LYNX1-SLURP2 readthrough)
- MAEA (macrophage erythroblast attacher, E3 ubiquitin ligase)
- MALAT1 (metastasis associated lung adenocarcinoma transcript 1)
- MAMLD1 (mastermind like domain containing 1)
- MAPT (microtubule associated protein tau)
- MAST3 (microtubule associated serine/threonine kinase 3)
- MBD6 (methyl-CpG binding domain protein 6)
- MEF2D (myocyte enhancer factor 2D)
- MICALL1 (MICAL like 1)
- MYRIP (myosin VIIA and Rab interacting protein)
- NABP2 (nucleic acid binding protein 2)
- NAP1L5 (nucleosome assembly protein 1 like 5)
- NAV1 (neuron navigator 1)
- NCOR2 (nuclear receptor corepressor 2)
- NEFM (neurofilament medium chain)
- NISCH (nischarin)
- NR2F2 (nuclear receptor subfamily 2 group F member 2)
- NTM (neurotrimin)
- PHC1 (polyhomeotic homolog 1)
- PLBD2 (phospholipase B domain containing 2)
- POLR2A (RNA polymerase II subunit A)
- POM121 (POM121 transmembrane nucleoporin)
- POM121B (POM121 transmembrane nucleoporin B (pseudogene))
- POM121C (POM121 transmembrane nucleoporin C)
- POU6F1 (POU class 6 homeobox 1)
- PPP1R13B (protein phosphatase 1 regulatory subunit 13B)
- PRR12 (proline rich 12)
- PRR36 (proline rich 36)
- PRRC2C (proline rich coiled-coil 2C)
- PRRT2 (proline rich transmembrane protein 2)
- PTMS (parathymosin)
- PTPN12 (protein tyrosine phosphatase non-receptor type 12)
- PTPN23 (protein tyrosine phosphatase non-receptor type 23)
- R3HCC1 (R3H domain and coiled-coil containing 1)
- R3HDM1 (R3H domain containing 1)
- RBM33 (RNA binding motif protein 33)
- RERE (arginine-glutamic acid dipeptide repeats)
- RGS9 (regulator of G protein signaling 9)
- RIPOR1 (RHO family interacting cell polarization regulator 1)
- RNF111 (ring finger protein 111)
- SEZ6L (seizure related 6 homolog like)
- SIK3 (SIK family kinase 3)
- SLC25A23 (solute carrier family 25 member 23)
- SOBP (sine oculis binding protein homolog)
- SOX12 (SRY-box transcription factor 12)
- TMEM151A (transmembrane protein 151A)
- TMF1 (TATA element modulatory factor 1)
- TNK2 (tyrosine kinase non receptor 2)
- TPM1 (tropomyosin 1)
- TPPP (tubulin polymerization promoting protein)
- TRIL (TLR4 interactor with leucine rich repeats)
- TUBB4A (tubulin beta 4A class IVa)
- TULP4 (TUB like protein 4)
- WASF1 (WASP family member 1)
- WDR73 (WD repeat domain 73)
- YBX3 (Y-box binding protein 3)
- YLPM1 (YLP motif containing 1)
- YWHAZ (tyrosine 3-monooxygenase/tryptophan 5-monooxygenase activation protein zeta)
- ZC3H13 (zinc finger CCCH-type containing 13)
- ZFHX2 (zinc finger homeobox 2)
- ZSCAN22 (zinc finger and SCAN domain containing 22)

Gene set: GO analysis for genes detected as differentially methylated (the ratio of IP/control is different) between 2 week and 6 week
